microRNA set: GO0006516 glycoprotein catabolic process
Species: Mus musculus
Database: miEAA, miRWalk GO mature

microRNAs (1):
mmu-miR-34b-5p
